Organism: Homo sapiens
Source: Human Phenotype Ontology gene annotations

Genes with this phenotype in their diseases (1):
- PUF60 (poly(U) binding splicing factor 60): 8q24.3 microdeletion syndrome (ORPHA:508488, occasional)

Phenotype: Abnormal cricoid cartilage morphology
Any structural abnormality of a cricoid cartilage, that is, of the ring-shaped cartilage of the larynx.
Identifier: HP:3000038
Synonyms: Abnormality of cricoid cartilage
Parent terms: is a Abnormal cartilage morphology; is a Abnormal larynx morphology
